Organism: Homo sapiens
Source: Enrichr library DSigDB
Set type: genes related to a drug: targets, kinase assay hits, perturbation signatures and literature links
Resource: http://tanlab.ucdenver.edu/DSigDB/DSigDBv1.0/

Genes (33):
CYP1A2, CYP3A4, MAP3K3, IL6, NELFCD, ALB, CFTR, PLXNA3, CYP2C9, IL1B, ARCN1, TRHR, IL10, CYP2D6, CYP2C19, BBS9, TRAPPC9, IL13, IL5, OPTN, NR3C1, TNF, STAT1, DNAI1, ABCB1,
IRF6, RNASE3, MMP9, CD4, STAT3, IL4, IL27, BFAR

Gene list: Pulmicort Nebuamp BOSS
